autophagosome organization
Aspergillus nidulans FGSC A4, Gene Ontology annotations

A process that is carried out at the cellular level which results in the assembly, arrangement of constituent parts, or disassembly of an autophagosome.

Identifier: GO:1905037
Synonyms: autophagic vacuole organization
Parent terms: is a vacuole organization; part of macroautophagy
Child terms with annotated genes: autophagosome assembly (26)
Aspect: biological process
Evidence codes: IBA biological aspect of ancestor

Genes annotated directly (1):
- ANIA_09448 (uncharacterized protein): involved in, IBA

Further genes annotated to more specific terms (26):
- ANIA_04709 (phosphatidylinositol 3-kinase VPS34)
- ANIA_07602 (Rab family GTPase rabC)
- ANIA_00861 (autophagy-related protein 27)
- atg17
- atg9
- atg3
- atg5
- atg8
- atg13
- ANIA_10728 (ATG3/ATG10 family protein)
- ANIA_04832 (multidomain presynaptic cytomatrix related protein)
- hsv2
- ANIA_04281 (Rab family GTPase ypt1)
- atg7
- atg2 (protein atg2)
- atg18
- ANIA_00405 (EMC6 family protein)
- atg11 (autophagy protein ATG11)
- ANIA_05912 (Arf family GTPase ARL1)
- atg1 (serine/threonine protein kinase ATG1)
- atg12
- ANIA_02280 (autophagy-related protein 101)
- atg16
- ANIA_10213 (beclin 1)
- atg4
- vac8 (protein anchor VAC8)
